VPS35 (Homo sapiens): relations recorded in MSigDB transcription factor motif sets

VPS35 has its expression controlled by GTF3A; SP1; SREBF1.